Organism: Saccharomyces cerevisiae
Source: YeastEnrichr library GO Biological Process 2018
Set type: genes annotated to a Gene Ontology biological process

Genes (9):
CDC11, DMA1, DMA2, PKC1, RHO1, RTS1, SHS1, SPR28, VHS2

Set: cellular bud neck septin ring organization (GO:0032186)
